Organism: Sus scrofa
Source: Gene Ontology annotations
Aspect: biological process
Evidence codes: IEA electronic annotation

Genes annotated directly (2):
- STARD4 (StAR related lipid transfer domain containing 4): involved in, IEA
- NR1D1 (nuclear receptor subfamily 1 group D member 1): involved in, IEA

GO term: positive regulation of bile acid biosynthetic process
Any process that activates or increases the frequency, rate or extent of the chemical reactions and pathways resulting in the formation of bile acids.
Identifier: GO:0070859
Synonyms: positive regulation of bile acid anabolism; positive regulation of bile acid biosynthesis; positive regulation of bile acid formation; positive regulation of bile acid synthesis; up regulation of bile acid biosynthetic process; up-regulation of bile acid biosynthetic process
Parent terms: is a positive regulation of steroid biosynthetic process; is a positive regulation of small molecule metabolic process; is a regulation of bile acid biosynthetic process
Regulates: positively regulates bile acid biosynthetic process
